Organism: Homo sapiens
Source: Harmonizome dataset DGIdb Drug Targets 2026
Set type: drug
Association: protein-drug associations by data aggregation and curation
Measurement: association by data aggregation

Genes (1):
NFE2L2

Gene set: BROMOCHLOROACETIC ACID
A monocarboxylic acid that is acetic acid in which one of the methyl hydrogens is replaced by bromine while a second is replaced by chlorine. A low-melting (27.5-31.5degreeC), hygroscopic crystalline solid, it can be formed during the disinfection (by chlorination) of water that contains bromide ions and organic matter, so can occur in drinking water as a byproduct of the disinfection process. (Chemical Entities of Biological Interest Ontology, CHEBI_64206)
Link: https://dgidb.org/results?searchType=drug&searchTerms=BROMOCHLOROACETIC ACID
